Organism: Homo sapiens
Source: ChEA3 tissue library, osteoblast
Content: genes co-expressed with the factor in samples of this tissue

Co-expressed genes (300):
STK38L, KCTD20, ZFHX2, RNF141, POPDC2, RHOJ, CNTNAP3B, PCDH10, ATP8B1, UACA, NTN4, DIPK1A, ADAMTS7, LGMN, SORT1, TRAF5, MFAP3L, CALHM5, GCNT4, BST1, MYOM1, EVI5, SLMAP, PDLIM5, VCL,
RP1-186E20.1, PPFIBP2, FAM91A1, CNTNAP3, NPTN, MSRB3, LRP6, STX12, ATP13A3, ATP2C1, PTPRJ, TAX1BP1, CCDC81, STK38, ATP7B, SCN9A, ACTA2, ZNF671, CALD1, PLPPR4, LIMS2, ATP10D, HIVEP1, LIG4, KCNMB1,
AVEN, ARMCX4, DORIP1, ANKRD6, INHBA, SLC35B3, PKD2, B3GNT2, TNFAIP1, COL4A1, VPS13A, POSTN, FOXS1, IGSF23, LUZP1, LUZP2, PHTF2, TM7SF3, OSTM1, RAB3GAP1, CSRP2, SLC7A6, ITGAV, FERMT2, AP4E1,
MCU, ENTREP1, IFFO2, RIT1, NEXN, LINC03124, RAB18, C5orf24, SSH1, MOSPD2, UNC13A, LMOD1, CCDC190, NEK7, LMO7, TUFT1, PRKAB2, ENDOD1, RNF6, EFHD1, GFPT1, SELENOW, TANC1, ADPRH, TRAF6,
SP140L, ATP6V0A1, MAP3K1, TRIM37, SLC37A3, ANOS1, C5orf46, COBLL1, VAMP7, NAT1, TMEM47, C1orf198, PADI1, EOGT, ZNF154, CCDC50, KCTD16, SLC24A3, CCN2, RP11-535M15.2, CDH13, ANKFN1, DAAM1, RNF121, RP11-686D22.7,
NUAK1, RGS7, ITGA1, DTWD2, CAP2, ITGB1BP2, RP11-115L11.1, RPL23AP2, COX7A1, LYSMD4, CTAGE1, ZNF699, MAP3K7CL, PCDH1, SMYD2, RNF19A, PON2, NEMF, RNF146, RIMS1, PRKG1, RC3H2, RNF11, PALLD, CNTNAP3P2,
TMEM267, KIF5B, MYH11, BBS7, GLS, DDAH1, OCRL, TCAF1, ALDH4A1, SHOC2, SEPTIN5, LRRC32, LDB3, MYO6, PGM3, OXSR1, TMEM178B, UTP14C, CCSER2, CHST15, CPEB2, PPP3CC, PCSK7, GPR21, RP11-693N9.2,
PGAM1P5, RP11-543B16.1, DACT1, HERC2P10, NAP1L3, CDKN2B, ITGA7, PDGFA, PLS3, PRKACB, HSD17B6, DYNC1I1, ATL1, GDF6, FAM47E-STBD1, PARVA, RP11-576C2.1, DSP, GAPDHP45, SLC36A1, ZNF561, MEF2A, MINDY3, NRXN3, MYO1B,
CDC16, PLEKHG2, TPST2, ACP2, SMARCA1, NCKAP1, NDFIP2, PPP1R14A, ACTN1, ITPR2, AKTIP, UBA5, LPP, CTTNBP2NL, NEU3, SASH1, BEND7P1, RP3-423B22.5, ZNF449, MIGA1, KIF3A, LRRC7, ANKRD1, RP11-798G7.4, EXD2,
CAV2, CCNDBP1, INKA2, MYOZ2, AFF4, ENAH, NOMO1, NCOA7, MAP4K5, ALS2, TMEM217, EPPK1, ATG4A, SACS, GNAQ, ZNF439, MICAL3, PHF20, TMEM181, SLC25A4, KLHL5, RP11-111K18.1, VCAN, TPM1, GJA4,
NREP, EDIL3, ARHGEF9, FTLP14, AC068279.3, SMURF1, CAPRIN2, RP11-995C19.2, RP11-589M4.4, RPL13AP7, SACM1L, RP11-219A15.1, AURKC, LRP12, IL17B, GARRE1, BMP1, UBR3, ABHD13, UPRT, SEPTIN8, ABC14-864958H18.2, ANK3, COL4A2, NCKAP5,
PTPRM, CCDC186, SLC20A2, SCYL2, RYR3, RP11-676M6.1, VNN1, SEC24B, AMMECR1L, CDC73, MYO7B, ZNF415, ARSB, MFAP3, TTC13, PDHB, SGPL1, RASGRP1, TTLL7, MYOF, ERLEC1, MYL9, CEACAM19, RP11-574K11.27, LMO7DN

Transcription factor: STAT4 (signal transducer and activator of transcription 4)
